Organism: Homo sapiens
Source: miEAA, HMDD precursor

microRNAs (3):
- hsa-mir-155
- hsa-mir-125a
- hsa-mir-200a

microRNA set: Autoimmune Thyroiditis
